Organism: Homo sapiens
Source: Harmonizome dataset GEO Signatures of Differentially Expressed Genes for Diseases
Set type: disease perturbation
Association: gene-disease associations by differential expression of gene following disease perturbation
Measurement: gene expression by microarray

Increased expression (300):
RPS4Y1 CTSS RPGRIP1 MRPL33 SDC3 PTTG1 SURF2 PCK2 MFAP3 ARAP3 TAP1 CDK7 ITGB2 MPP1 LIPA MSH2 OSBPL9 ESS2 CTSC CLEC6A INO80B RAB8B SLC15A3 TOMM22 CUL2
PTPN6 SLC11A1 CHCHD5 RUNX2 VIM WRN BID CDK14 CRCP INTS7 SOX17 C19orf44 ABCF1 LBH NME2 TULP4 SLFN13 MRPL3 PKD2L2 PTPA HIP1 PTCD2 GALNT6 GAB3 SNX4
SH2D3C CCN5 TMEM219 SLC19A3 B4GALT6 ERI2 TRIM6 GNG2 RNASEL CDC26 SALL3 MAPRE1 NEUROG1 ANKRD61 CBLN1 MRPL1 CCDC77 KLHL5 CDH13 TRIM10 UXS1 SEC23A CLEC7A ZEB1 MPEG1
EXOC7 NMNAT1 EPSTI1 CD53 NVL ECE2 IFI16 FCGR2B ZDHHC12 CRYZL1 MYCT1 HCK GSC PTCH2 RAB31 RPS20 RBKS AMMECR1L CPSF3 RAPSN ZNF746 ASAP1 GTF2H2 CNDP2 LPXN
FTO GPR37 BLVRA CRYBB3 COL5A3 CCRL2 CYP1B1 CSF1 MS4A6A FAS GFER MKLN1 OVGP1 BAD SMPDL3B CSF1R TYROBP RIPK1 PSMA6 CD300A GNB4 TAB2 P2RY6 TSPAN4 PLAC8
H3C15 CHRM1 MID2 ARMC7 PDXK CIRSR GALR3 PCTP CREB3 CD68 ARHGAP23 IGFBP1 EIF3L CTC1 VAMP3 SATB2 RPS11 EVI2A EARS2 RPSA AP3M2 RPS6KA3 ASIP MYO15A DCLRE1A
TNFRSF17 MAML1 CORO1A GPR146 TMEM106A TCIRG1 ASAH1 TRDMT1 CSF2RB IQCC ALOX5AP TERT SNCAIP LCP2 STX4 EVI2B ZDHHC6 STK32C BIRC3 CEL CDC16 POLD3 GPR19 COL4A2 CAPRIN1
POLA2 NCF1 SCX BAK1 TRUB2 CLEC4A CD93 DLL4 MRPL11 NAA20 GATA4 DGKE ANKRD27 RPS9 SAMHD1 CAPZA1 TCF7L2 RNF141 SHE FYB1 LOX NOTCH4 ANGPTL3 PAF1 CYRIB
NELL2 RIPK3 MYH9 IFNAR1 URM1 HSPA12B NCF4 MTBP ELF4 MRPS9 WIPI1 LAPTM5 ELP4 ABHD16A NEK6 BRDT KMO MTTP LBX1 DFFA PCDHB5 ASXL1 MTF2 CASP8 SIN3A
IRF8 DOCK2 SRP14 C3AR1 ABHD10 IFFO1 ACOT9 POPDC2 FCER1G GEMIN8 MIOS SOX7 PIP5K1C RFC2 NRL MRC1 MYL12B STAB2 ATL3 GRN REP15 GPN1 OTP FSTL1 RBM28
WIPF1 JRK OTULINL DCTPP1 VPS29 DUSP3 UBE2L3 ZNF146 LILRB3 POGLUT2 CCDC91 BCAR3 SFMBT1 COL5A2 VTN MRPL13 ZNF148 SRFBP1 POLR1A PRKD2 CRLF3 ELK3 NFKBIE FCGR2A PDE4A
TNFSF10 IGBP1 GPA33 BNIP2 GTPBP3 RPL35 EIF4E2 PCBP3 MS4A7 MLST8 FGF21 PLEKHA2 ADPGK RGS19 BUB3 RPL13A ART5 FPR2 NCOA2 CDK5R1 EPHA4 ELP1 ALPL ACP1 ASPDH

Decreased expression (300):
LIPF, RORC, NTN1, ATP6V1C2, ZNF395, SLC60A1, TFCP2L1, RHBG, RAP1GAP, SYNJ2, NF1, ATP2C2, TNK1, BHLHA15, BOLA1, KCNMB1, DNER, BEX4, KCNIP3, MLPH, CLDN2, PROM2, FAAH, DIO1, AASS,
TIAM1, NCALD, LMAN1L, TCAF2, RFX2, GSTM2, TFF2, RGS11, RSPH9, OSBPL6, TBC1D1, IGSF9, CYFIP2, GPR37L1, PCLO, DLG3, ASCC2, UGT8, PHF2, ITGA2B, AGER, PRLR, KLHL25, KRT1, GJB1,
AGR3, TBX3, FMO3, DZIP1, ASGR1, HPN, MIER2, NEK4, ANO1, CDH16, SPN, KL, BSND, OCEL1, SLC44A3, TSEN34, SLC39A9, CYP4A22, PRRG2, PTPN21, SLC2A9, SCG5, FANCE, SLC26A7, HSD17B7,
SH3D19, IKZF4, BARX2, ACOX2, APP, PLAGL2, AXIN2, RHPN1, HEXD, STRC, ROGDI, SIRT4, DCT, VIPR1, SST, CFAP157, TCEAL6, NPTX1, TYRO3, TMBIM6, MEF2B, HCN3, UNC119B, C21orf91, RNF144A,
SLC4A5, SLC23A1, CUEDC1, MUC5AC, ALG12, BRWD1, ERN2, EIF2AK3, SLC7A4, BACE2, GRIN2D, UBXN10, ZNF142, DHCR24, CAPN10, DTNA, ZNF706, SYNE1, MIXL1, FNDC10, MED29, MADD, OTUB2, GSX1, SFTPA1,
RHOBTB2, ARHGEF10, WBP2, KCNA1, SCNN1B, SFSWAP, FCGBP, PRDX5, FGF1, SLC6A9, NME7, ADI1, HABP4, PLEKHA5, SCG3, H2BC9, SLC67A1, ZNF777, OR11H4, TLX2, PIP4K2C, NDST1, PNOC, ANKRD6, REG1B,
ARHGAP6, CILK1, CYP2B6, RGL3, FXYD4, ALLC, RABGAP1L, ARHGDIG, ZNF358, GPM6A, SOSTDC1, MGST2, SGSM3, MST1, MZF1, TSHR, TBC1D8, ACOT2, GCAT, SFRP5, RAB3D, CACNA1H, CLDN8, KRT31, PRKCI,
TTC36, PITHD1, CGREF1, MYO6, MCM3AP, DOP1B, MID1IP1, JAM3, PCSK2, ERO1B, B3GNT4, SLC14A2, GPR27, LIPG, PPP1R14D, TP73, ABCA3, ATP6V0E2, PHEX, SLC6A13, GABRG3, TMEM94, CTRL, ACSF2, DENND11,
DIABLO, WWOX, MEPCE, SETD6, TLCD4, SLC28A3, HACD3, PTPRU, XYLB, SPAG6, NUDT11, TM7SF2, OTUD7A, FANK1, LAMTOR2, SEC61A2, TADA3, TRABD, FOXL1, TOP2B, CRYGN, CLDN1, LRP10, ATG13, UBIAD1,
E2F5, VPREB3, DYNLT1, STRBP, DDR1, EVX2, MC5R, SLC6A15, ARFGEF1, AVIL, GPATCH8, CHRD, TRPC3, BBS2, WDR54, NPHP1, SMPD3, BUD13, TERF2IP, MARK2, CLIP1, MCOLN3, GAK, CCR10, PCDH12,
ATP6V1G1, ABCA4, ZNF112, TEKT1, SLC16A2, REM1, LRRC23, ARRDC1, QSOX1, WDR33, EPHA7, FMN2, C1orf210, ESRRB, SERPINA12, BIK, SLC46A1, GNMT, POU2F1, CLEC16A, GRID2, CHRND, SLC23A2, LYZ, EPHA1,
GRP, PADI1, DSCAML1, DDX50, DNAAF1, TNFRSF8, PSORS1C2, CPSF7, LLGL2, HEXB, IL17RC, SLC6A14, PMEL, SLC18A3, PAX9, TOP1MT, SRP9, GDPD1, BNIPL, SYN3, DLK2, IRAG1, ALDH7A1, FBXO31, SMAP1

Gene set: Lung transplant rejection_Trachea_GSE3418
Study: GSE3418
Link: http://www.ncbi.nlm.nih.gov/geo/query/acc.cgi?acc=GSE3418
